COL5A1 (Homo sapiens): relations recorded in curated interaction databases

COL5A1 interacts with ACTB (IntAct/BioGRID) [PMID 26496610]; ANLN (BioGRID) [PMID 31586073]; BMI1 (IntAct/BioGRID) [PMID 34316702]; BMP1 (HPRD) [PMID 11741999]; C1QC (BioGRID) [PMID 33961781]; C1QTNF1 (BioGRID) [PMID 33961781]; C1QTNF2 (IntAct/BioGRID) [PMID 26186194, 28514442, 33961781]; CHMP4B (BioGRID) [PMID 31586073]; COL1A1 (HPRD) [PMID 8595806]; COL1A2 (HPRD) [PMID 8595806]; COL5A3 (HPRD) [PMID 10722718]; COL8A1 (BioGRID) [PMID 33961781]; COL8A2 (BioGRID) [PMID 26186194, 28514442, 33961781]; CSNK2A2 (IntAct/BioGRID) [PMID 26496610]; DCN (HPRD) [PMID 8440685, 8595806]; DOT1L (BioGRID) [PMID 35850772]; E2F4 (BioGRID) [PMID 35253629]; ECT2 (BioGRID) [PMID 31586073]; HNRNPL (BioGRID) [PMID 28611215]; KIF14 (BioGRID) [PMID 31586073]; KIF23 (BioGRID) [PMID 31586073]; LAIR2 (BioGRID) [PMID 33961781]; LGALS3BP (HPRD) [PMID 9501082]; LUM (HPRD) [PMID 8595806]; MAG (BioGRID) [PMID 2446864].
COL5A1 interacts with MEN1 (BioGRID) [PMID 35850772]; MMP2 (IntAct/BioGRID) [PMID 28514442, 33961781]; MMP9 (IntAct/BioGRID) [PMID 28514442, 33961781]; MOSPD2 (IntAct) [PMID 29858488]; ONECUT1 (BIND) [PMID 14988562]; PDGFA (BioGRID) [PMID 8900172]; PDGFB (BioGRID) [PMID 8900172]; PLOD1 (IntAct/BioGRID) [PMID 28514442, 33961781]; PRSS23 (IntAct/BioGRID) [PMID 28514442, 33961781]; PTPN1 (IntAct/BioGRID) [PMID 26496610]; PTPN2 (IntAct/BioGRID) [PMID 26186194, 28514442, 33961781]; PXN (BIND) [PMID 15163412]; RIGI (BioGRID) [PMID 32513696]; SCARB2 (IntAct/BioGRID) [PMID 30833792]; SDC3 (HPRD) [PMID 11751872]; SIRT7 (BioGRID) [PMID 22586326]; SMAD3 (IntAct/BioGRID) [PMID 26496610]; SPARC (BioGRID) [PMID 2745554]; SUGP2 (IntAct/BioGRID) [PMID 30021884]; TGM2 (IntAct/BioGRID) [PMID 26496610]; TGOLN2 (BioGRID) [PMID 35696571]; THBS1 (BioGRID/HPRD) [PMID 3571333, 6693501]; TMEM106B (BioGRID) [PMID 33545068]; TRIM25 (BioGRID) [PMID 29117863]; VIRMA (BioGRID) [PMID 29507755].
COL5A1 is in a complex with COL11A1 (IntAct) [PMID 1916105, 14681455, 17876790]; COL5A2 (IntAct) [PMID 1916105, 14681455, 17876790, 37158802]; COL5A3 (IntAct) [PMID 1916105, 14681455, 17876790, 37158802].